KIN (Kin17 DNA and RNA binding protein)
Homo sapiens, ChEA3 tissue library, brain

Content: genes co-expressed with the factor in samples of this tissue

Co-expressed genes (300):
ZNF26, ZNF121, SCIN, CFAP251, MACC1, ZNG1C, HTN1, IKZF3, SLC2A4, CYP3A5, RP11-307A17.2, RP5-994D16.11, SLC3A1, HNRNPA1P54, TMEM236, TCF23, SPATA17, CHST12, NASP, ZNF556, SH2D3A, KLRD1, SAG, SLC25A45, PPIG,
CA5A, ORC6, HCAR1, OR8B4, ZNF286A, RP11-359P18.2, SPTLC1P2, RP11-169K19.1, CTD-2535P7.2, KCNK6, PDE6A, ZC3H11D, REXO1L1P, PPARA, SLFN12L, PCDHB1, NIBAN3, LDHAL6CP, SLC4A1, RHD, CST12P, RP11-145A3.4, SPN, SHOX, BARD1,
RBMY2YP, HTRA4, DDX52, KIR3DX1, TOR1AIP2, DUXAP11, NOP58, AC087499.9, EXOSC8, OR8B6P, RP1-76C18.1, RP11-407A16.8, RP11-782E2.2, AC010468.3, OR13C8, CYCSP26, RP11-745K9.2, CHCHD2P4, OR4A50P, IGHVII-74-1, TSLIG1, RP13-526J3.1, RP11-1081K18.1, RP11-767C6.1, OR9Q2,
RP11-157B13.1, RP11-157B13.14, STK3, RP11-657G5.2, SLC30A2, MARVELD2, RP1-225L15.1, USP9YP18, MTCO2P32, RP11-536P16.8, TRBV17, IGHV3OR16-15, RP11-12D5.4, TRAJ36, FCAR, ACSM2A, RP11-814M22.2, RP11-484L7.1, RP11-1281K21.10, ALG14, RP11-438N5.4, CRIPTOP1, OR4S2, NDUFB4P7, VN1R64P,
SLC13A5, IGLV3-2, RP11-762J3.1, RP13-644M16.3, IGHV3-16, TRAV7, CTD-2230M5.1, RP4-593A12.1, AGPAT5P1, RP6-166C19.14, RP11-573M3.4, MRPS18BP1, AC090955.5, AC087651.2, PIGPP2, ZBTB8B, RAB9AP2, OR6K5P, RP11-715F10.6, RP11-180I4.1, RP5-837O21.8, TEX13A, AC010086.1, CTD-2272G21.1, OR2W4P,
PPATP2, RP11-222O23.1, DUX4L31, KRTAP25-1, OR9G2P, RP11-539D10.1, IGHV3-57, RP11-341A22.1, RP11-339A11.3, IGKV3OR2-5, RP11-598G2.1, MYLK3, RP11-678B3.1, NR1H5P, RBMY2XP, RP11-586K12.5, RP11-75N20.2, RP11-89M20.1, RBMY2JP, POTEB2, GRAMD4P1, RP11-696N14.3, RP11-632K21.6, AC127391.3, RPS27AP14,
DEFB106A, RP11-379J13.1, IGKV2-19, OR10AK1P, RP11-341G2.3, MRPS21P2, MREGP1, RP11-321E2.12, IGHV3-29, PRAMEF30P, RBMY2OP, OR4U1P, RP11-567B20.1, RP11-191A15.1, AC007136.1, RP11-359P18.6, RP11-536C10.2, RP11-515C16.7, RP11-463J7.3, RP11-43A1.1, UBE2V1P7, TAF9P1, TAF9P2, USP9YP32, USP9YP7,
YPEL5P1, XXBAC-BPG118E17.10, RP11-626K17.2, LA16C-60G3.5, RP11-167H9.1, OR5J7P, RP11-164O23.5, RPL12P46, PNPLA4P1, DEFB107A, USP9YP12, AC004386.3, OFD1P13Y, RP11-380I20.2, LRRC34P2, RP11-169E6.3, RP11-62L10.1, OR51F3P, IGKV2D-18, LINC02898, OR4L1, RP11-325M4.2, HMGN1P6, RP11-361A23.1, RP11-536C10.22,
MTCYBP6, OR5BN2P, RP11-373D7.1, IGHVII-31-1, RP6-166C19.22, CDY19P, RP11-817O13.1, RP11-405P11.1, RBMY2GP, AC007115.3, OR5AP1P, RP11-19P22.3, TOMM22P6, AC009892.2, RP11-424E7.5, AC083760.1, ELOCP10, ELOCP34, LL22NC03-23C6.15, RP11-414H17.2, RP11-429O2.1, HMGN1P32, SEPTIN14P17, MRPS17P5, FABP5P13,
ABC12-47043100G14.2, RP11-340I6.11, CTC-788C1.2, RP5-905H7.4, OR5W1P, AC010141.6, RP11-10A14.8, RP11-244C20.2, RP11-359P14.3, RP11-129I12.3, ZNF736P3Y, RP11-609L23.3, TSGA13, KRT19P6, FTH1P6, RP11-483E23.10, RP11-248E9.1, OR8U3, RPL22P5, AC004062.2, RP11-359H3.4, RP11-432L12.1, KRTAP9-7, GSTA12P, RP11-338N12.1,
RP11-143N13.3, RP11-284H12.1, CTD-2054H24.1, GEMIN2P1, RP11-344A7.1, RP11-15J23.1, RP11-510D21.2, RP3-393B19.1, SEPTIN14P1, RP11-89A16.1, CTA-125H2.3, RP11-105L10.1, RP11-17E15.1, RP11-485B17.5, RP11-468N14.4, GS1-466O4.5, RP11-73B2.3, OR5BN1P, RP11-774G5.1, RP11-344G13.2, LL22NC03-88E1.18, POM121L12, IGKV1-35, CDY5P, CDY9P,
TSPY12P, RP5-905H7.6, REXO1L4P, RP11-56L13.4, RPL31P9, RP11-536C10.15, RBMY2AP, CTD-2526L21.2, CTC-394G3.2, TRBV14, RP11-471G13.5, PUDPP3, CHCHD2P1, RP11-94P11.3, RP11-196I18.2, DEFB105B, RP11-344N17.13, RP1-169P22.2, TRBV16, CTC-550B14.10, HLA-DQB3, RBMY2CP, RBMY2DP, BTG3P1, RP3-433G13.1
